Organism: Mus musculus
Source: miEAA, miRPathDB GO Biological process mature

microRNAs (2):
- mmu-miR-186-5p
- mmu-miR-142a-5p

microRNA set: pancreas development
